regulation of protein deacetylation (GO:0090311)
Homo sapiens, miEAA, GO Annotations indirect mature

microRNAs (142):
hsa-miR-374b-3p, hsa-miR-379-3p, hsa-miR-1207-5p, hsa-miR-140-5p, hsa-miR-24-3p, hsa-miR-6768-5p, hsa-miR-1914-5p, hsa-miR-195-5p, hsa-miR-215-5p, hsa-miR-3125, hsa-miR-155-5p, hsa-miR-455-3p, hsa-miR-6842-3p, hsa-miR-103a-3p, hsa-miR-558, hsa-miR-6776-3p, hsa-miR-4804-3p, hsa-miR-520g-3p, hsa-miR-192-5p, hsa-miR-15a-5p, hsa-miR-126-3p, hsa-miR-519d-3p, hsa-miR-302d-3p, hsa-miR-520c-3p, hsa-miR-5585-5p,
hsa-miR-3153, hsa-miR-503-5p, hsa-miR-4722-5p, hsa-miR-615-3p, hsa-miR-4715-5p, hsa-miR-4524a-5p, hsa-miR-4686, hsa-miR-377-5p, hsa-miR-302e, hsa-miR-548ao-5p, hsa-miR-7-2-3p, hsa-miR-7-1-3p, hsa-miR-17-5p, hsa-miR-6722-3p, hsa-miR-4763-3p, hsa-miR-647, hsa-miR-4487, hsa-miR-583, hsa-miR-6859-5p, hsa-miR-106b-5p, hsa-miR-526b-3p, hsa-miR-4662a-5p, hsa-miR-4720-3p, hsa-miR-194-5p, hsa-miR-5700,
hsa-miR-802, hsa-miR-505-5p, hsa-miR-548az-5p, hsa-miR-487a-3p, hsa-miR-6805-5p, hsa-miR-302a-3p, hsa-miR-548t-5p, hsa-miR-302c-3p, hsa-miR-451b, hsa-miR-8085, hsa-miR-520h, hsa-miR-1277-5p, hsa-miR-8063, hsa-miR-6822-5p, hsa-miR-6739-5p, hsa-miR-4275, hsa-miR-126-5p, hsa-miR-190b-5p, hsa-miR-760, hsa-miR-138-1-3p, hsa-miR-31-5p, hsa-miR-149-5p, hsa-miR-3201, hsa-miR-4681, hsa-miR-424-5p,
hsa-miR-186-5p, hsa-miR-589-3p, hsa-miR-4695-5p, hsa-miR-3916, hsa-miR-520e-3p, hsa-miR-380-3p, hsa-miR-302b-3p, hsa-miR-520b-3p, hsa-miR-190a-5p, hsa-miR-877-3p, hsa-miR-190a-3p, hsa-miR-6731-5p, hsa-miR-1909-3p, hsa-miR-19b-3p, hsa-miR-6516-5p, hsa-miR-4495, hsa-miR-138-5p, hsa-miR-132-3p, hsa-miR-520a-3p, hsa-miR-335-5p, hsa-miR-133a-5p, hsa-miR-373-3p, hsa-miR-6086, hsa-miR-6834-3p, hsa-miR-425-5p,
hsa-miR-4791, hsa-miR-6131, hsa-miR-5011-5p, hsa-miR-497-5p, hsa-miR-4668-3p, hsa-miR-486-3p, hsa-miR-6499-3p, hsa-miR-6840-3p, hsa-miR-4539, hsa-miR-372-3p, hsa-miR-602, hsa-miR-93-5p, hsa-miR-3117-5p, hsa-miR-6838-5p, hsa-miR-548e-5p, hsa-miR-375-3p, hsa-miR-15b-5p, hsa-miR-646, hsa-miR-20b-5p, hsa-miR-20a-5p, hsa-miR-3160-3p, hsa-miR-665, hsa-miR-545-3p, hsa-miR-658, hsa-miR-4696,
hsa-miR-520f-3p, hsa-miR-3175, hsa-miR-25-5p, hsa-miR-106a-5p, hsa-miR-4524b-5p, hsa-miR-411-3p, hsa-miR-4796-3p, hsa-miR-31-3p, hsa-miR-548ax, hsa-miR-4768-3p, hsa-miR-1-3p, hsa-miR-6721-5p, hsa-miR-1277-3p, hsa-miR-520d-3p, hsa-miR-6733-5p, hsa-miR-124-3p, hsa-miR-16-5p
